Allergic Sensitization
Homo sapiens, Harmonizome dataset DisGeNET Gene-Disease Associations

Link: https://www.disgenet.org/browser/0/1/0/C3662483
Set type: disease
Association: gene-disease associations curated from genetic association studies
Measurement: genetic association by data aggregation from genome-wide association and other genetic association studies

Genes (80):
- FCER2 (Fc epsilon receptor II)
- AGXT (alanine--glyoxylate aminotransferase)
- TLR6 (toll like receptor 6)
- CAP1 (cyclase associated actin cytoskeleton regulatory protein 1)
- MTOR (mechanistic target of rapamycin kinase)
- CCL11 (C-C motif chemokine ligand 11)
- CCL5 (C-C motif chemokine ligand 5)
- CXCR2 (C-X-C motif chemokine receptor 2)
- FADS2 (fatty acid desaturase 2)
- FTH1 (ferritin heavy chain 1)
- ENPP3 (ectonucleotide pyrophosphatase/phosphodiesterase 3)
- TGFB1 (transforming growth factor beta 1)
- XCL1 (X-C motif chemokine ligand 1)
- NPSR1 (neuropeptide S receptor 1)
- IL13 (interleukin 13)
- IL15 (interleukin 15)
- ADRB2 (adrenoceptor beta 2)
- IL5 (interleukin 5)
- MERTK (MER proto-oncogene, tyrosine kinase)
- ITGB3 (integrin subunit beta 3)
- AXL (AXL receptor tyrosine kinase)
- FCER1A (Fc epsilon receptor Ia)
- MTHFR (methylenetetrahydrofolate reductase)
- RNASE3 (ribonuclease A family member 3)
- TLR5 (toll like receptor 5)
- CXCL10 (C-X-C motif chemokine ligand 10)
- CD63 (CD63 molecule)
- CD14 (CD14 molecule)
- HACD1 (3-hydroxyacyl-CoA dehydratase 1)
- EPX (eosinophil peroxidase)
- IFNA1 (interferon alpha 1)
- IL10 (interleukin 10)
- TAC1 (tachykinin precursor 1)
- LNPEP (leucyl and cystinyl aminopeptidase)
- CHI3L1 (chitinase 3 like 1)
- SORBS1 (sorbin and SH3 domain containing 1)
- MS4A2 (membrane spanning 4-domains A2)
- GIMAP5 (GTPase, IMAP family member 5)
- C5AR1 (complement C5a receptor 1)
- IL33R (interleukin 33 receptor)
- TNF (tumor necrosis factor)
- FLG (filaggrin)
- SERPINB6 (serpin family B member 6)
- SLC35A2 (solute carrier family 35 member A2)
- IL4 (interleukin 4)
- IL18R1 (interleukin 18 receptor 1)
- PTGDR2 (prostaglandin D2 receptor 2)
- CAPN14 (calpain 14)
- GRHL3 (grainyhead like transcription factor 3)
- IL33 (interleukin 33)
- LPP (LIM domain containing preferred translocation partner in lipoma)
- TSLP (thymic stromal lymphopoietin)
- TLR4 (toll like receptor 4)
- GIMAP4 (GTPase, IMAP family member 4)
- TYRO3 (TYRO3 protein tyrosine kinase)
- STAT6 (signal transducer and activator of transcription 6)
- ICOS (inducible T cell costimulator)
- GJB2 (gap junction protein beta 2)
- AHSG (alpha 2-HS glycoprotein)
- NAT1 (N-acetyltransferase 1)
- LY96 (lymphocyte antigen 96)
- HYAL1 (hyaluronidase 1)
- HPGDS (hematopoietic prostaglandin D synthase)
- POSTN (periostin)
- SST (somatostatin)
- MARCKS (myristoylated alanine rich protein kinase C substrate)
- RIN2 (Ras and Rab interactor 2)
- BRD4 (bromodomain containing 4)
- C5 (complement C5)
- PAG1 (phosphoprotein membrane anchor with glycosphingolipid microdomains 1)
- IL4R (interleukin 4 receptor)
- STAT3 (signal transducer and activator of transcription 3)
- GSTP1 (glutathione S-transferase pi 1)
- IL23A (interleukin 23 subunit alpha)
- TLR1 (toll like receptor 1)
- HLA-B (major histocompatibility complex, class I, B)
- VIP (vasoactive intestinal peptide)
- IFNA13 (interferon alpha 13)
- LTB4R (leukotriene B4 receptor)
- FADS1 (fatty acid desaturase 1)
